Organism: Mus musculus
Source: CellMarker 2.0
Tissue: Hypothalamus
Condition: normal

Marker genes (2):
- Foxj1 (forkhead box J1): experiment (PMID 32868762)
- Rax (retina and anterior neural fold homeobox): experiment (PMID 32868762, 34049878)

Cell type: Tanycyte, Hypothalamus
Cell Ontology: CL:0002085
Papers: The cellular and molecular landscape of hypothalamic patterning and differentiation from embryonic to late postnatal development. Nature communications 2020 (PMID 32868762) | Control of neurogenic competence in mammalian hypothalamic tanycytes. Science advances 2021 (PMID 34049878)
